# immunodeficiency 9

Organism: Danio rerio
Source: Alliance of Genome Resources disease annotations
Evidence codes: IEA electronic annotation

A T cell deficiency characterized by early onset of recurrent infections due to defective T-cell activation, ectodermal dysplasia, and congenital myopathy that has material basis in homozygous or compound heterozygous mutation in the ORAI1 gene, which encodes a subunit of the plasma membrane calcium channel CRAC, on chromosome 12q24.31.

Associated genes (2):
- orai1a (ORAI calcium release-activated calcium modulator 1a): implicated via orthology, IEA based on ORAI1 (Hsa)
- orai1b (ORAI calcium release-activated calcium modulator 1b): implicated via orthology, IEA based on ORAI1 (Hsa)

Identifier: DOID:0111976
Synonyms: CID due to ORAI1 deficiency; combined immunodeficiency due to ORAI1 deficiency; IMD9; immune dysfunction with T-cell inactivation due to calcium entry defect 1
Parent terms: is a autosomal recessive disease; is a T cell deficiency; is a severe combined immunodeficiency
